# spermatogenic failure 20

Organism: Rattus norvegicus
Source: Rat Genome Database disease ontology annotations
Evidence codes: ISO sequence orthology; ISS sequence or structural similarity

A spermatogenic failure that is characterized by autosomal recessive inheritance of sperm flagellar morphological abnormalities that has material basis in mutation in the CFAP44 gene on chromosome 3q13.

Genes annotated directly (1):
- Cfap44 (cilia and flagella associated protein 44): ISO from OMIM; ISS from MouseDO

Identifier: DOID:0070166
Synonyms: SPGF20
Parent terms: is a autosomal recessive disease; is a spermatogenic failure
